Cell type: Amex_419, allen brain
Species: Homo sapiens
Database: Human Reference Atlas ASCT+B tables
Located in: gray matter of forebrain
Organ: allen brain
References: Siletti, Kimberly et al. 2022. "Transcriptomic diversity of cell types across the adult human brain." bioRxiv. https://doi.org/10.1101/2022.10.12.511898; https://doi.org/10.1101/2022.10.12.511898

Gene markers (5):
- CARM1LP (coactivator associated arginine methyltransferase 1 like, pseudogene)
- CTC-552D5.1
- NR2F2-AS1 (NR2F2 antisense RNA 1)
- PTH2R (parathyroid hormone 2 receptor)
- SCN5A (sodium voltage-gated channel alpha subunit 5)
